Organism: Mus musculus
Source: MSigDB 2026.2.Mm, Mammalian Phenotype Ontology

Members (22):
Abcg2 Agap1 Camsap3 Cubn Dcaf15 Dkk1 Egfr Eif3f Foxe3 Hmgb1 Myo10 Nrde2 Pax6 Pfn1 Pitx3 Pxdn Rab24 Rnf168 Slc1a1 Tgfb2 Ube3b Zbtb4

Gene set: MP_FUSED_CORNEA_AND_LENS
condition in which the transparent anterior portion of the fibrous coat of the eye is joined to the transparent biconvex cellular refractive structure lying between the iris and vitreous humor of the eye
Exact source: MP:0001307
